Organism: Homo sapiens
Source: Harmonizome dataset DISEASES Text-mining Gene-Disease Association Evidence Scores
Set type: disease
Association: gene-disease associations from automated text-mining of biomedical literature
Measurement: association by text-mining

Genes (8):
- HCRT (hypocretin neuropeptide precursor)
- TRIB2 (tribbles pseudokinase 2)
- TRIB3 (tribbles pseudokinase 3)
- AURKAIP1 (aurora kinase A interacting protein 1)
- HLA-C (major histocompatibility complex, class I, C)
- HLA-DQB1 (major histocompatibility complex, class II, DQ beta 1)
- HLA-DQB3 (major histocompatibility complex, class II, DQ beta 3)
- S100B (S100 calcium binding protein B)

Gene set: narcolepsy
A sleep disorder that involves an excessive urge to sleep at inappropriate times, such as while at work. (Human Disease Ontology, DOID_8986)
